GO term: fructose transmembrane transporter activity
Species: Saccharomyces cerevisiae S288C
Database: Gene Ontology annotations
Description: Enables the transfer of fructose from one side of a membrane to the other. Fructose exists in a open chain form or as a ring compound. D-fructose is the sweetest of the sugars and is found free in a large number of fruits and honey.
Identifier: GO:0005353
Synonyms: fructose permease activity; fructose porter activity
Parent terms: is a hexose transmembrane transporter activity
Aspect: molecular function
Evidence codes: IMP mutant phenotype; TAS traceable author statement

Genes annotated directly (15):
- HXT9 (hexose transporter HXT9): enables, IMP PMID:10618490
- HXT6 (hexose transporter HXT6): enables, TAS PMID:10618490
- HXT4 (hexose transporter HXT4): enables, TAS PMID:10618490
- HXT16 (hexose transporter HXT16): enables, IMP PMID:10618490
- HXT5 (hexose transporter HXT5): enables, IMP PMID:10618490
- HXT8 (hexose transporter HXT8): enables, IMP PMID:10618490
- HXT15 (hexose transporter HXT15): enables, IMP PMID:10618490
- HXT3 (hexose transporter HXT3): enables, TAS PMID:10618490
- HXT1 (hexose transporter HXT1): enables, IMP PMID:7651133
- HXT17 (hexose transporter HXT17): enables, IMP PMID:10618490
- HXT2 (hexose transporter HXT2): enables, TAS PMID:10618490
- HXT13 (hexose transporter HXT13): enables, IMP PMID:10618490
- HXT7 (hexose transporter HXT7): enables, TAS PMID:10618490
- HXT10 (hexose transporter HXT10): enables, IMP PMID:10618490
- HXT11 (hexose transporter HXT11): enables, IMP PMID:10618490
